Organism: Homo sapiens
Source: Harmonizome
Significance values for all gene-SNP pairs testing likelihood that SNP affects gene expression

## chr20_31950857_C_G_b38
SNP on Chromosome 20 (Genotype Tissue Expression, rs6058501)
Genes: XKR7

## chr16_31129478_G_T_b38
SNP on Chromosome 16 (Genotype Tissue Expression, rs9936329)
Genes: KAT8

## chr17_48935142_A_G_b38
SNP on Chromosome 17 (Genotype Tissue Expression, rs62075850)
Genes: UBE2Z

## chr17_80700370_TA_T_b38
SNP on Chromosome 17 (Genotype Tissue Expression, rs34440307)
Genes: RPTOR

## chr11_235760_A_G_b38
SNP on Chromosome 11 (Genotype Tissue Expression, rs11246025)
Genes: RIC8A, SIRT3

## chrX_124332676_A_G_b38
SNP on Chromosome X (Genotype Tissue Expression, rs5911809)
Genes: TEX13D

## chr4_159036998_C_T_b38
SNP on Chromosome 4 (Genotype Tissue Expression, rs2053346)
Genes: SPMIP2

## chr14_77468802_G_A_b38
SNP on Chromosome 14 (Genotype Tissue Expression, rs760257)
Genes: VIPAS39, TMED8

## chr20_45542073_C_A_b38
SNP on Chromosome 20 (Genotype Tissue Expression, rs11594)
Genes: WFDC6, EPPIN

## chr1_151874041_C_T_b38
SNP on Chromosome 1 (Genotype Tissue Expression, rs13320)
Genes: THEM4

## chr8_123426642_G_C_b38
SNP on Chromosome 8 (Genotype Tissue Expression, rs28485832)
Genes: NTAQ1

## chr14_73312277_C_T_b38
SNP on Chromosome 14 (Genotype Tissue Expression, rs112932498)
Genes: NUMB

## chr9_137433625_C_T_b38
SNP on Chromosome 9 (Genotype Tissue Expression, rs35138580)
Genes: NOXA1

## chr1_11982386_C_T_b38
SNP on Chromosome 1 (Genotype Tissue Expression, rs4846082)
Genes: MFN2

## chr6_89232388_G_T_b38
SNP on Chromosome 6 (Genotype Tissue Expression, rs11965609)
Genes: GABRR1, PM20D2

## chr11_295808_A_G_b38
SNP on Chromosome 11 (Genotype Tissue Expression, rs11246057)
Genes: PGGHG

## chr9_27525698_GGA_G_b38
SNP on Chromosome 9 (Genotype Tissue Expression, rs140290319)
Genes: MOB3B

## chr1_147656899_G_A_b38
SNP on Chromosome 1 (Genotype Tissue Expression, rs12119079)
Genes: ACP6

## chr20_25540421_G_A_b38
SNP on Chromosome 20 (Genotype Tissue Expression, rs1541061)
Genes: ABHD12

## chr10_49126034_T_C_b38
SNP on Chromosome 10 (Genotype Tissue Expression, rs138870242)
Genes: FAM170B

## chr20_62410571_T_C_b38
SNP on Chromosome 20 (Genotype Tissue Expression, rs2236201)
Genes: CABLES2

## chr15_90474042_T_TTTC_b38
SNP on Chromosome 15 (Genotype Tissue Expression)
Genes: IQGAP1

## chr11_33039858_G_C_b38
SNP on Chromosome 11 (Genotype Tissue Expression, rs1570046)
Genes: TCP11L1

## chr3_191358113_C_T_b38
SNP on Chromosome 3 (Genotype Tissue Expression, rs11542549)
Genes: CCDC50

## chr9_33013964_G_A_b38
SNP on Chromosome 9 (Genotype Tissue Expression, rs10971316)
Genes: SMU1

## chr12_3122981_G_T_b38
SNP on Chromosome 12 (Genotype Tissue Expression, rs7965820)
Genes: TSPAN9

## chr7_100308061_A_G_b38
SNP on Chromosome 7 (Genotype Tissue Expression, rs28401739)
Genes: PILRB

## chr11_33373943_C_A_b38
SNP on Chromosome 11 (Genotype Tissue Expression, rs2615920)
Genes: KIAA1549L

## chr9_127432208_C_T_b38
SNP on Chromosome 9 (Genotype Tissue Expression, rs6478773)
Genes: RPL12, ZNF79

## chr17_64329611_A_G_b38
SNP on Chromosome 17 (Genotype Tissue Expression, rs2070783)
Genes: PECAM1


Collection: GTEx eQTL 2025
